increased glutamate-cysteine ligase activity
Schizosaccharomyces pombe, PomBase single-locus phenotype annotations

A molecular function phenotype in which the observed rate of glutamate-cysteine ligase activity is increased.

Identifier: FYPO:0004000
Parent terms: is a increased catalytic activity; is a abnormal glutamate-cysteine ligase activity

Genes whose perturbation gives this phenotype (1):
- gsa1 (glutathione synthetase large and small subunit Gsa1): gsa1+ (wild_type, Overexpression, Enzyme assay data) PMID:12787490
